# first-degree atrioventricular block

Organism: Homo sapiens
Source: Rat Genome Database disease ontology annotations
Evidence codes: IAGP association of genotype and phenotype

An atrioventricular block that is characterized by prolonged PR interval on electrocardiogram caused by delayed conduction from atria to ventricles through the atrioventricular node.

Genes annotated directly (2):
- CRELD1 (CRELD disulfide isomerase 1): IAGP from ClinVar PMID:25741868
- KCNJ16 (potassium inwardly rectifying channel subfamily J member 16): IAGP from ClinVar PMID:25741868

Identifier: DOID:0050821
Parent terms: is a atrioventricular block
